GO term: positive regulation of heparan sulfate proteoglycan biosynthetic process
Species: Homo sapiens
Database: Gene Ontology annotations
Description: Any process that increases the rate, frequency or extent of heparan sulfate proteoglycan biosynthesis. Heparan sulfate proteoglycan biosynthetic processes are the chemical reactions and pathways resulting in the formation of the heparan sulfate proteoglycan, which consists of a core protein linked to a heparan sulfate glycosaminoglycan. The heparan sulfate chain is composed of the repeating disaccharide unit beta-(1,4)-N-acetyl-D-glucosamine-alpha-(1,4)-hexuronic acid.
Identifier: GO:0010909
Parent terms: is a regulation of heparan sulfate proteoglycan biosynthetic process; is a positive regulation of proteoglycan biosynthetic process; is a positive regulation of protein O-linked glycosylation
Regulates: positively regulates heparan sulfate proteoglycan biosynthetic process
Aspect: biological process
Evidence codes: IMP mutant phenotype

Genes annotated directly (3):
- CTNNB1 (catenin beta 1): involved in, IMP PMID:15853773
- PXYLP1 (2-phosphoxylose phosphatase 1): involved in, IMP PMID:24425863
- TCF7L2 (transcription factor 7 like 2): involved in, IMP PMID:15853773
